Relations of Homo sapiens NALF1 in curated interaction databases, through Pathway Commons

NALF1 interacts with CALM2 (IntAct) [PMID 34929720]; NALCN (IntAct) [PMID 34929720]; UNC79 (IntAct) [PMID 34929720]; UNC80 (IntAct) [PMID 34929720].
NALF1 is in a complex with CALM2 (IntAct) [PMID 14681455, 33203861, 34929720, 35387979]; NALCN (IntAct) [PMID 14681455, 33203861, 34929720, 35387979]; UNC79 (IntAct) [PMID 14681455, 33203861, 34929720, 35387979]; UNC80 (IntAct) [PMID 14681455, 33203861, 34929720, 35387979].